Kinase: NRBP1 (nuclear receptor binding protein 1)
Species: Homo sapiens
Database: KEA3, PIPs library
Content: binding partners predicted by PIPs

Interacting proteins (6):
BTK, CSF1R, CSK, JAK2, SYK, TYK2
